Organism: Mus musculus
Source: MSigDB 2026.2.Mm, GO biological process

Members (6):
Scnn1g, Sgk1, Scnn1b, Nr3c2, Scnn1a, Hcn2

Gene list: GOBP_CELLULAR_RESPONSE_TO_ALDOSTERONE
cellular response to aldosterone
Exact source: GO:1904045
